Set: positive regulation of cell-substrate adhesion
Species: Homo sapiens
Database: Harmonizome dataset GO Biological Process Annotations 2023
Description: Any process that increases the frequency, rate or extent of cell-substrate adhesion. Cell-substrate adhesion is the attachment of a cell to the underlying substrate via adhesion molecules. (Gene Ontology, GO_0010811)
Link: http://amigo.geneontology.org/amigo/term/GO_0010811
Set type: biological process
Association: gene-biological process associations from curated gene annotations
Measurement: association by literature curation

Genes (72):
ABI3BP ABL1 AGR2 ALOX15 APOA1 ARHGEF7 ARL2 C1QBP CALR CARMIL1 CASS4 CCDC80 CCL21 CCL25 CCR7 CD36 CD3E CDC42 CDH13 CDK6 CIB1 CRK CRKL CSF1 CSPG5
CX3CL1 DMTN DOCK1 DOCK5 ECM2 EMP2 ENC1 EPHA1 FBLN2 FERMT2 FGA FGB FGG FLNA FN1 FUT1 GSK3B ILK JAK2 JUP LIMS1 LIMS2 MDK MYADM MYOC
NDNF NEDD9 NELL1 NPNT OLFM4 P4HB PDGFB PLEKHA2 PPM1F PTK2B RAC1 RAC3 RELL2 RREB1 RSU1 S100A10 SFRP1 SKAP1 TESK1 TRIOBP UTRN VIT
